microRNA set: REXO1
Species: Homo sapiens
Database: miEAA, NPInter mature

microRNAs (5):
hsa-miR-1224-3p, hsa-miR-138-2-3p, hsa-miR-30d-3p, hsa-miR-490-3p, hsa-miR-92a-1-5p
